Signal recognition particle
Homo sapiens, HGNC gene groups

The signal recognition particle (SRP) is an abundant, cytosolic, universally conserved ribonucleoprotein (protein-RNA complex) that recognizes and targets specific proteins to the endoplasmic reticulum in eukaryotes and the plasma membrane in prokaryotes. References: PMID:12581661, PMID:23414305.

Identifier: HGNC group 1876

Members (9):
SRP19, SRP9, SRP54, SRP72, RN7SL1, SRP14, RN7SL3, SRP68, RN7SL2
